# copulation

Organism: Mus musculus
Source: miEAA, miRPathDB GO Biological process mature

microRNAs (2):
mmu-miR-503-5p, mmu-miR-664-3p
